Compounds and their targets, DrugCentral
Organism: Homo sapiens
Each line gives the genes, then the name.

SLC5A1 (pIC50 5.073; transporter); SLC5A2 (inhibitor; mechanism of action; pIC50 8.538; transporter) -> tofogliflozin
SLC5A1 (pIC50 5.399; transporter); SLC5A2 (inhibitor; mechanism of action; pIC50 8.646; transporter) -> luseogliflozin
SLC5A1 (pIC50 5.727; transporter); SLC5A2 (inhibitor; mechanism of action; pIC50 8.132; transporter) -> ipragliflozin
SLC5A2 (inhibitor; mechanism of action; pIC50 8.658; transporter); SLC5A1 (pIC50 5.72; transporter) -> canagliflozin
SLC5A2 (inhibitor; mechanism of action; pIC50 8.745; transporter); SLC5A1 (inhibitor; mechanism of action; pIC50 7.444; transporter) -> sotagliflozin
SLC5A4 (pIC50 9.06; transporter); SLC5A1 (inhibitor; pIC50 5.708; transporter); SLC5A2 (inhibitor; mechanism of action; pIC50 9.057; transporter) -> ertugliflozin
SLC6A1 (inhibitor; mechanism of action; pKi 7.77; transporter) -> tiagabine
SLC6A19 (inhibitor; pIC50 6.4; transporter) -> cinromide
SLC6A2 (inhibitor; mechanism of action; pEC50 7.298; transporter); SLC6A3 (inhibitor; mechanism of action; pEC50 6.883; transporter); MAOA (enzyme) -> phenmetrazine
SLC6A2 (inhibitor; mechanism of action; transporter); HTR1A (pKd 4.9; gpcr); SLC6A3 (inhibitor; mechanism of action; transporter) -> phendimetrazine
SLC6A2 (inhibitor; mechanism of action; transporter); SLC6A3 (inhibitor; mechanism of action; pKi 7.8; transporter) -> dexmethylphenidate
SLC6A2 (inhibitor; mechanism of action; transporter); SLC6A3 (inhibitor; mechanism of action; transporter) -> diethylpropion
SLC6A2 (inhibitor; mechanism of action; transporter); SLC6A3 (pKi 5.801; transporter) -> phentermine
SLC6A2 (pKi 6; transporter); VDR (agonist; mechanism of action; nuclear hormone receptor) -> alfacalcidol
SLC6A2 (releasing agent; mechanism of action; transporter); SLC6A3 (releasing agent; mechanism of action; transporter); SLC18A2 (inhibitor; mechanism of action; transporter) -> lisdexamfetamine
SLC6A2 (substrate; mechanism of action; transporter) -> betanidine
SLC6A2 (substrate; mechanism of action; transporter); ADRA1A (gpcr) -> guanadrel
SLC6A3 (pIC50 5.49; transporter); SLC6A4 (inhibitor; mechanism of action; pKi 7.951; transporter); SLC6A2 (inhibitor; mechanism of action; pKi 7.035; transporter) -> levomilnacipran
SLC6A3 (pKi 4.306; transporter); TBXAS1 (pIC50 5.395; enzyme) -> trovafloxacin
SLC6A3 (pKi 5.756; transporter); OPRK1 (pKi 6.011; gpcr); CYP2C9 (pIC50 5; enzyme) -> bisacodyl
SLC6A3 (pKi 6.383; transporter) -> pemoline
SLC6A4 (inhibitor; mechanism of action; pIC50 8.95; transporter) -> dapoxetine
SLC6A4 (inhibitor; mechanism of action; pKi 7.325; transporter); SLC6A2 (inhibitor; mechanism of action; pKi 6.275; transporter) -> desvenlafaxine
SLC6A4 (inhibitor; pKi 4.088; transporter); SLC6A2 (inhibitor; pKi 5.432; transporter); SLC6A3 (inhibitor; pKi 4.848; transporter) -> solriamfetol
SLC6A4 (pKd 4.76; transporter); SLC6A3 (pKd 6.81; transporter); SLC6A2 (antagonist; mechanism of action; pIC50 6.7; transporter) -> viloxazine
SLC6A4 (pKi 5.42; transporter); SLC6A2 (pKi 6.71; transporter); SLC6A3 (pKi 8.1; transporter) -> pyrovalerone
SLC6A4 (pKi 5.866; transporter); SLC6A2 (pKi 5.292; transporter); SLC6A3 (pKi 5.405; transporter) -> butriptyline
SLC6A4 (pKi 6.524; transporter); P2RY12 (antagonist; mechanism of action; pKi 6.9; gpcr); CYP2B6 (pKi 6.3; enzyme) -> clopidogrel
SLC6A4 (substrate; mechanism of action; pKi 6.471; transporter); SLC6A3 (pKi 5.404; transporter) -> chlorphentermine
SLC6A9 (pIC50 4.5; transporter); OR51E2 (pEC50 7.24; gpcr) -> glycine
SLC7A11 (pKi 4.23; transporter) -> cysteine
SLC7A5 (pIC50 3.801; transporter); CACNA2D1 (modulator; mechanism of action; pIC50 7.097; ion channel); CACNA2D2 (modulator; mechanism of action; pIC50 7.26; ion channel) -> pregabalin
SLC7A5 (pIC50 4.07; transporter) -> leucine
SLC7A5 (pIC50 4.17; transporter) -> tyrosine
SLC7A5 (pIC50 4.17; transporter) -> valine
SLC7A5 (pIC50 4.7; transporter) -> histidine
SLC9A3 (inhibitor; mechanism of action; pIC50 9.06; transporter) -> tenapanor
SMO (antagonist; mechanism of action; pIC50 8.301; gpcr) -> glasdegib
SMO (antagonist; mechanism of action; pKi 8.222; gpcr) -> sonidegib
SNAP25 (blocker; mechanism of action; cytosolic other) -> prabotulinumtoxinA
